zinc ion import across plasma membrane
Danio rerio, Gene Ontology annotations

The directed movement of zinc(2+) ions from outside of a cell, across the plasma membrane and into the cytosol.

Identifier: GO:0071578
Synonyms: zinc II ion plasma membrane import; zinc II ion transmembrane import; zinc import; zinc ion import into cell; zinc uptake
Parent terms: is a zinc ion transmembrane transport; is a inorganic cation import across plasma membrane
Aspect: biological process
Evidence codes: IBA biological aspect of ancestor; IMP mutant phenotype; ISS sequence or structural similarity

Genes annotated directly (2):
- slc39a6 (solute carrier family 39 member 6): involved in, IMP PMID:30851936; ISS; IBA
- slc39a14 (solute carrier family 39 member 14): involved in, ISS; IBA

Genes annotated directly: involved in, IBA (4):
slc39a5, slc39a10, slc39a1, slc39a8
